Organism: Homo sapiens
Source: GenCC gene-disease validity submissions

Genes (10):
- CPLANE1 (ciliogenesis and planar polarity effector complex subunit 1): strong (autosomal recessive, Labcorp Genetics (formerly Invitae)) PMID:188678 PMID:188776; supportive (autosomal recessive, Orphanet) PMID:24178751; definitive (autosomal recessive, G2P) PMID:22425360 PMID:23169490
- OFD1 (OFD1 centriole and centriolar satellite protein): supportive (autosomal recessive, Orphanet) PMID:20301500
- KIAA0753 (KIAA0753): supportive (autosomal recessive, Orphanet) PMID:26643951
- KIF7 (kinesin family member 7): supportive (autosomal recessive, Orphanet) PMID:20301500 PMID:21633164
- TOPORS (TOP1 binding arginine/serine rich protein, E3 ubiquitin ligase): supportive (autosomal recessive, Orphanet) PMID:34132027
- PDE6D (phosphodiesterase 6D): supportive (autosomal recessive, Orphanet) PMID:24166846
- TMEM216 (transmembrane protein 216): supportive (autosomal recessive, Orphanet) PMID:20301500 PMID:20615230
- TMEM231 (transmembrane protein 231): supportive (autosomal recessive, Orphanet) PMID:26982032
- FAM149B1 (family with sequence similarity 149 member B1): supportive (autosomal recessive, Orphanet) PMID:30905400
- TCTN3 (tectonic family member 3): supportive (autosomal recessive, Orphanet) PMID:20301500 PMID:22883145

Disease: orofaciodigital syndrome type 6
Identifier: MONDO:0010176
